Compounds and their targets, DGIdb
Organism: Homo sapiens

MK 0354: HCAR2 (agonist; GuideToPharmacology)
ACIPIMOX: HCAR2 (agonist; GuideToPharmacology)
COMPOUND 8F [PMID: 20615702]: HCAR2 (agonist; GuideToPharmacology)
COMPOUND 1Q  [PMID: 18029181]: HCAR2 (agonist; GuideToPharmacology)
CINNAMIC ACID: HCAR2 (agonist; GuideToPharmacology)
PARA-COUMARIC ACID: HCAR2 (agonist; GuideToPharmacology)
(+)-5-(5-BROMOTHIOPHEN-3-YL)-5-METHYL-4-OXO-4,5-DIHYDRO-FURAN-2-CARBOXYLIC ACID: HCAR2 (agonist; GuideToPharmacology)
MK 1903: HCAR2 (agonist; GuideToPharmacology)
COMPOUND 21 [PMID: 21185185]: HCAR2 (agonist; GuideToPharmacology)
SCH 900271: HCAR2 (agonist; GuideToPharmacology)
5-METHYL NICOTINIC ACID: HCAR2 (agonist; GuideToPharmacology)
COMPOUND (+)17A [PMID: 20363624]: HCAR2 (agonist; GuideToPharmacology)
GSK256073: HCAR2 (agonist; GuideToPharmacology, TTD)
COMPOUND 9N [PMID: 18752940]: HCAR2 (modulator; GuideToPharmacology)
COMPOUND 42 [PMID: 22420767]: HCAR2 (modulator; GuideToPharmacology)
NIA-114: HCAR3 (TTD); HCAR2 (TTD)
D-PHENYLALANINE: HCAR3 (agonist; GuideToPharmacology)
IBC 293: HCAR3 (agonist; GuideToPharmacology)
COMPOUND 6O [PMID: 19524438]: HCAR3 (agonist; GuideToPharmacology)
5-METHYL-5-(5-METHYLTHIOPHEN-3-YL)-4-OXO-4,5-DIHYDROFURAN-2-CARBOXYLIC ACID: HCAR3 (agonist; GuideToPharmacology)
2-HYDROXYOCTANOIC ACID: HCAR3 (agonist; GuideToPharmacology)
D-KYNURENINE: HCAR3 (agonist; GuideToPharmacology)
(S)-3-PHENYLLACTIC ACID: HCAR3 (agonist; GuideToPharmacology)
3-HYDROXYOCTANOIC ACID: HCAR3 (agonist; GuideToPharmacology)
COMPOUND 5B [PMID: 17358052]: HCAR3 (agonist; GuideToPharmacology)
4-(N-PROPYL)AMINO-3-NITROBENZOIC ACID: HCAR3 (agonist; GuideToPharmacology)
SB19065: HCK (TTD)
US9108950, 1: HCK (TTD)
BK3: HCK (TTD)
BK7: HCK (TTD)
US8933228, Ref 2: HCK (TTD)
Unii-I92MU0V408: HCK (TTD)
3-(6-allyloxy-2-naphthyl)-1-(4-piperidylmethyl)pyrazolo[3,4-d]pyrimidin-4-amine: HCK (TTD)
US8933228, 3: HCK (TTD)
IVABRADINE HYDROCHLORIDE: HCN4 (blocker; ChEMBL)
EC18: HCN4 (blocker; GuideToPharmacology)
MEL57A: HCN4 (blocker; GuideToPharmacology)
1,2-diamino cyclopentane-based derivative 1: HCRTR1 (TTD); HCRTR2 (TTD)
1,2-diamino cyclopentane-based derivative 13: HCRTR1 (TTD); HCRTR2 (TTD)
1,2-diamino cyclopentane-based derivative 25: HCRTR1 (TTD); HCRTR2 (TTD)
